microRNA set: HIR complex (GO:0000417)
Species: Homo sapiens
Database: miEAA, GO Annotations indirect mature

microRNAs (2):
- hsa-miR-17-3p
- hsa-miR-877-3p
